Disease: Smith-Magenis syndrome
Species: Homo sapiens
Database: Alliance of Genome Resources disease annotations
Description: A chromosomal deletion syndrome that is characterized by mild-to-moderate infantile hypotonia, minor skeletal anomalies, prepubertal short stature, brachydactyly, ophthalmologic and otolaryngologic abnormalities, peripheral neuropathy, developmental delay, cognitive impairment, and behavioral abnormalities that has material basis in a 3.7-Mb interstitial deletion in chromosome 17p11.2 or sometimes by mutations in the RAI1 gene in the same region.
Identifier: DOID:0060768
Synonyms: 17p11.2 microdeletion syndrome; 17p11.2 Monosomy; Chromosome 17p11.2 Deletion Syndrome; SMCR; Smith-Magenis syndrome chromosome region; SMS
Parent terms: is a chromosomal deletion syndrome; is a Chronobiology Disorders; is a Multiple Abnormalities
Evidence codes: IAGP association of genotype and phenotype; IEA electronic annotation

Associated genes (2):
- MFAP4 (microfibril associated protein 4): implicated via orthology, IEA based on mfap4.2 (Dre)
- RAI1 (retinoic acid induced 1): implicated, IAGP PMID:12652298; IAGP | implicated via orthology, IEA based on Rai1 (Mmu)
